# PMC6547541-13059 2019 1713 MOESM2 ESM.xlsx-PageRank DN-Unnamed 34

Organism: Homo sapiens
Source: Enrichr library Rummagene signatures
Set type: gene sets mined from supplementary tables of open-access papers
Resource: https://rummagene.com/

Labelled down (201):
BUD23, CEBPD, CHD8, CILK1, DAPK3, DAXX, EEF2, EGLN2, EIF2AK3, EIF2AK4, ELAVL1, ELP1, ERF, ESR1, ETS1, F2RL1, FGF10, FLII, FZD2, FZD5, GPRC5C, HAMP, HES6, HGS, HIF1A,
HMG20B, HMGA1, HNRNPAB, HNRNPR, HNRNPUL1, HSF1, IGF2, ILK, IRAK1, IRF5, IRF6, IRF7, ITGA6, JUN, KANK2, KDM2A, KDM6A, LGR4, LMNA, LTF, MACROH2A2, MAF1, MAML1, MAP2K3, MAVS,
MBTD1, MECP2, MED1, MED10, MED12, MED22, MED25, MEGF8, MET, MIF4GD, MKKS, MKNK1, MKNK2, MN1, MNAT1, MNDA, MNT, MNX1, MPV17L2, MTA1, MTA2, MTG1, MYBL2, NACC1, NCOA2,
NEDD4L, NFE2L3, NFKB2, NFKBIB, NME1-NME2, NME2, NME2P1, NOS1, NPAS2, NPNT, NR2F2, NR2F6, NR5A2, NSD3, OLIG1, ONECUT1, ORC1, OTX1, PAWR, PBX1, PCK1, PDPK1, PDPK2P, PINK1, PIWIL2,
PIWIL4, PLA2G10, PLA2G1B, POFUT1, POLDIP3, POLR2H, POU2AF1, PRKD2, PRKDC, PRR13, PSMB10, PTK2B, PTPN22, PYHIN1, RAB27A, RAF1, RB1CC1, RBM14, RBM14-RBM4, RBM15B, RBM39, RBPJ, RBX1, REL, RHOG,
RLIM, RNF40, RNF41, RNH1, RPL39, RPL7, RPL9, RPLP0, RPLP0P6, RUVBL2, S1PR1, SAMHD1, SATB1, SAV1, SCYL1, SEC16B, SETD7, SF3B4, SFPQ, SIRT6, SIRT7, SIX3, SMAD1, SMAD6, SMARCB1,
SMARCD1, SMARCD3, SMG5, SMO, SMYD3, SNRNP70, SNRPA, SOX8, SPRED2, SRCAP, SRSF9, STAT1, STRAP, SUB1, TADA3, TARBP2, TCEA3, TCF19, TCF3, TET2, TFAM, TFE3, TFPT, THRAP3, TNFRSF1B,
TNIP2, TOP1, TP53INP1, TRADD, TRIB2, TRIM11, TRIM38, TRIM62, TRIM8, TSPAN8, U2AF2, VARS2, VTN, WWC1, XRCC6, YAP1, ZBTB16, ZBTB22, ZBTB45, ZBTB7A, ZFHX3, ZNF324, ZNF324B, ZNF362, ZNF618,
ZNF775

Study: PMC6547541
